GO term: Sertoli cell differentiation
Species: Canis lupus familiaris
Database: Gene Ontology annotations
Description: The process in which a relatively unspecialized cell acquires specialized structural and/or functional features of a Sertoli cell. A Sertoli cell is a supporting cell projecting inward from the basement membrane of seminiferous tubules.
Identifier: GO:0060008
Parent terms: is a developmental process involved in reproduction; is a epithelial cell differentiation; part of male gonad development
Child terms with annotated genes: Sertoli cell development (1); Sertoli cell fate commitment (1)
Aspect: biological process
Evidence codes: ISS sequence or structural similarity

Genes annotated directly (1):
- SOX9 (SRY-box transcription factor 9): involved in, ISS

Further genes annotated to more specific terms (2):
- RARA (retinoic acid receptor alpha)
- RAB13 (RAB13, member RAS oncogene family)
